Disease: Leber congenital amaurosis 17
Species: Homo sapiens
Database: GenCC gene-disease validity submissions
Identifier: MONDO:0014145

Genes (1):
- GDF6 (growth differentiation factor 6): limited (unknown, Labcorp Genetics (formerly Invitae)) PMID:18425797 PMID:19129173
